HGC27 STOMACH
Homo sapiens, Enrichr library Cancer Cell Line Encyclopedia

Set type: genes highly expressed in a cancer cell line relative to other lines
Resource: https://portals.broadinstitute.org/ccle/home

Genes (148):
ADAMTS19, ADAMTS20, ADGRA2, ADGRG2, ADGRV1, AIMP2, AMBN, ARMH3, ATAD2, ATP6V1G3, BGN, BMP5, BRINP3, C1orf53, C8orf76, CA14, CACNA1G, CADM2, CALN1, CCDC85A, CD207, CDH10, CHODL, CLEC1A, CNPY1,
CPO, CSMD1, CSMD3, CTAG2, DACH2, DAND5, DDN, DERL1, DISP1, DLX3, DLX4, DPYSL5, DSC1, DSCC1, EDNRA, EML5, EN2, ENPP6, ESX1, FAM91A1, FXYD1, GABRA2, GABRB2, GDF11, GPER1,
GRIN3A, GUCY1A1, HAPLN1, HEATR3, HES7, HLF, HOTTIP, HOXA13, HOXC5, HOXD13, IL11RA, INSYN1, INVS, KAZALD1, KCNIP3, KCNJ8, KHDRBS2, KIF26A, KLHL41, LAMA2, LHX8, LHX9, LINC00470, LINGO1, LINGO2,
LIX1, LOC100505649, LOC100506013, LOC100506371, LOC100506388, LOC100506421, LOC253962, LOC339975, LOC400655, LOC441601, LOC641365, LRFN5, LRRC3B, LRRC7, LY6G6D, MAB21L1, MAGEA11, MATK, MPV17L2, MRO, MRPL13, MRPL19, MTBP, NDUFB9, NELL2,
NPFFR2, NSMCE2, NTAQ1, OGN, OLFML1, PALM3, PCDH17, PIK3R2, PLK5, PPP1R3A, PPRC1, PRAC1, PRAC2, PRDM16, PRR22, QRFPR, RCOR2, RFXANK, RND2, RNF139, ROR2, RPRML, SLC5A12, SNHG4, SNORA68,
SOX8, SP8, SPATA22, TAF2, TBC1D31, TEX15, TMEFF2, TMEM119, TMEM65, TNPO2, TPTE, TRPM3, WASHC5, WFDC13, WNT11, ZCWPW2, ZHX1, ZHX1-C8orf76, ZIC3, ZNF572, ZNF646, ZNF668, ZSCAN23
